GO0001832 blastocyst growth
Mus musculus, miEAA, miRWalk GO mature

microRNAs (4):
mmu-miR-340-5p, mmu-miR-324-3p, mmu-miR-24-3p, mmu-miR-136-5p
